Gene set: TG(16:0/20:3n6/18:3(9Z,12Z,15Z))
Species: Homo sapiens
Database: Harmonizome dataset HMDB Metabolites of Enzymes
Link: http://www.hmdb.ca/metabolites/HMDB44354
Set type: metabolite
Association: protein-metabolite associations by manual literature curation
Measurement: association by literature curation

Genes (34):
APOA1, APOA4, APOA5, APOB, APOC3, APOE, CD36, CEL, CES1, CETP, CPT1A, CPT1B, CPT2, DGAT1, DGAT2, LIPA, LIPC, LIPE, LIPF, LIPG, LPL, MGLL, MOGAT1, MOGAT2, MOGAT3,
MTTP, P4HB, PLB1, PNLIP, PNLIPRP1, PNLIPRP2, PNPLA3, PNPLA4, SLC27A1
